# congenital myopathy 21

Organism: Drosophila melanogaster
Source: Alliance of Genome Resources disease annotations
Evidence codes: IEA electronic annotation

A congenital myopathy that is characterized by diaphragmatic weakness and spinal rigidity and that has material basis in homozygous mutation in the DNAJB4 gene on chromosome 1p31.

Associated genes (3):
- CG2887 (uncharacterized protein): implicated via orthology, IEA based on SIS1 (Sce)
- CG5001 (uncharacterized protein): implicated via orthology, IEA based on DNAJB4 (Hsa), SIS1 (Sce)
- DnaJ-1 (DnaJ-like-1): implicated via orthology, IEA based on DNAJB4 (Hsa), SIS1 (Sce)

Identifier: DOID:0081353
Synonyms: CMYO21; CMYP21; congenital myopathy 21 with early respiratory failure
Parent terms: is a autosomal recessive disease; is a congenital myopathy; is a respiratory failure
